mitochondrial small ribosomal subunit assembly
Mus musculus, Gene Ontology annotations

The aggregation, arrangement and bonding together of a set of components to form a mitochondrial small ribosomal subunit.

Identifier: GO:0180026
Parent terms: is a ribosomal small subunit assembly; part of mitochondrial ribosome assembly
Aspect: biological process
Evidence codes: IBA biological aspect of ancestor; IEA electronic annotation; IMP mutant phenotype; ISO sequence orthology

Genes annotated directly (4):
- Mettl15 (methyltransferase like 15): involved in, IEA
- Noa1 (nitric oxide associated 1): involved in, IBA; IEA; ISO
- Nsun4 (NOL1/NOP2/Sun domain family, member 4): involved in, IMP PMID:24516400
- Rcc1l (reculator of chromosome condensation 1 like): involved in, ISO

Genes annotated directly: involved in, IEA; ISO (5):
Eral1, Mcat, Mettl17, Rbfa, Tfb1m
